# congenital disorder of glycosylation type IIr

Organism: Rattus norvegicus
Source: Alliance of Genome Resources disease annotations
Evidence codes: IEA electronic annotation

A congenital disorder of glycosylation type II that is characterized by infantile onset of liver failure, recurrent infections due to hypogammaglobulinemia, and cutis laxa and that has material basis in hemizygous mutation in the ATP6AP2 gene on chromosome Xp11.

Associated genes (1):
- Atp6ap2 (ATPase H+ transporting accessory protein 2): implicated via orthology, IEA based on ATP6AP2 (Hsa)

Identifier: DOID:0051048
Synonyms: CDG2R; CDG IIr; CDGIIR
Parent terms: is a congenital disorder of glycosylation type II; is a X-linked recessive disease
